# TIGD4 (tigger transposable element derived 4)

Organism: Homo sapiens
Source: ChEA3 tissue library, cervix
Content: genes co-expressed with the factor in samples of this tissue

Co-expressed genes (300):
PREP, UBE2K, METAP1, RP11-111F5.2, ALKBH8, IFT52, SLBP, NAA50, C18orf54, ZNF204P, ENOPH1, YWHAB, SUGCT, GPR19, ARL6, DCK, YWHAQ, KPNA3, STEAP1, RAP1GDS1, ZNF658B, LHX6, USP14, YWHAZ, RGS20,
PLS1, MYH16, MBOAT2, PFN2, UAP1, MATN3, GLO1, BEX1, SPIN1, PRKCQ, TRNP1, DENR, FLRT3, RAB14, PI4K2B, CTSV, GINS1, RMI1, VAPB, RIPPLY2, CCNA2, ARB2BP, ABCA11P, STEAP1B, HOOK1,
PTGES3, FAM3C2P, ARPP19, GPR39, ZNF878, PAPOLA, LHX1, HNRNPA1P33, KAT14, RP1-95L4.4, PPIAL4C, FKBP1A, ALCAM, RSPO4, S100A14, OCIAD2, SLITRK6, RAB38, HOXA2, VSTM2L, PPP1R14C, TSPAN1, RPS26P4, ELOVL4, GYG1P1,
RAG1, SERPINB5, POPDC3, EXOC5, GNPNAT1, PTBP3, MANEA, DCBLD2, EFNB2, AD000091.3, GPR180, NDFIP2, HMGA2, LAMC2, EVA1A, PLAAT1, GABRA5, STK39, PCNP, FBXL21P, LYPLA1, ESX1, BNC1, F3, GPAT2,
ZBED2, HMGA1P1, MRPL30P1, GCK, PNLIPRP3, ALDH1A3, CORO1C, DEPDC1B, CAP1, CUL2, BEX2, ZNF732, HNRNPA1P8, TBX18, LNX2, RPSAP52, MAGEE1, POLR3G, QRFPR, RP11-420K14.3, ACTR2, TFDP1, APCDD1L, CGB8, MAD2L1,
BNIP3P11, DSTN, HNRNPUL2, TUBAL3, NAA20, COL22A1, RPL7AP28, BTC, RP11-1365D11.1, FGFBP1, CKAP2, HNRNPD, UBE2R2, EPCAM, CTC-454I21.3, CDS1, C14orf39, LAMA3, NPBWR1, PTHLH, CAMK2N1, S100A2, GALNT3, PCDHAC1, ANKRD20A10P,
EEF1A1P27, KDF1, FBXO45, VEGFC, CPNE4, EMB, ABHD10, CDHR1, COPS8, STK24, EIF2S1, HSPE1-MOB4, ADGRF4, DLGAP5, GSTP1, RWDD4, ASIC2, SERPINB7, RP11-1378G18.1, KCNQ5, OR2W3, WIF1, ARHGEF35, CPOX, GPR87,
SUPT16H, TGFA, RP11-402P6.12, OVOL2, AC087762.1, RP11-478C6.6, C4orf46, CSE1L, KHSRPP1, CDH3, RP11-83M16.3, MGME1, BNIP3P17, BCRP4, AC005336.4, FAM3C, INPP4B, YWHAE, ITGA6, C7orf57, ARCN1, ANXA2, CDC50B, GID8, PLPBP,
IGFBPL1, AIDA, CYGB, CLDN12, DCUN1D5, PHYHIPL, BIK, CDC42, PPP3R1, ACTL6A, CCNI, BP-21201H5.1, BIVM-ERCC5, ELAVL2, NET1, COL17A1, UBE2D2, KRT19P1, ITCH, PPIAP9, CD2AP, ZNF658, PLEK2, RAB10, HOXA4,
ITGB6, PAK2, TPM3, ARF6, STK24P1, MRGPRX3, CYP24A1, RP11-423H2.1, SPCS3, C1orf116, PLPPR5, POLR3F, PMS2P10, REPS1, PLK4, TFPI2, FGF5, SH2D5, PTPRZ1, ZW10, HSPE1P3, LRRC8C, HTR7, NETO1, ARL4C,
RBBP8, ZFP91, ALOXE3, AL022067.1, GCNT1, CDCA4, MELK, GSTCD, TEX30, NUDT21, PSMC1P9, TMED8, TMA16P1, VDAC3, LL0XNC01-221F2.2, ZNF730, NKX1-2, THAP10, EPHB2, CNTNAP3P2, INSYN2B, CGB7, PSMC1P1, MAJIN, MMGT1,
ARSI, XIRP2, RBM46, GOLT1A, CDKN3, AC079776.4, CST6, ABCE1, PLAA, MYO1B, PRIMPOL, GS1-44D20.1, CLDN7, BNIP3P4, MEST, PPP2R5E, EEF1A1P1, HDAC2, TRPC1, NUP54, MZT1, DSG2, NKX2-4, RP4-539M6.19, ZNF518B
